# Ubqn (Ubiquilin)

Organism: Drosophila melanogaster
Source: TransmiR v3, ChIP-seq

Level 1: binding at a predicted promoter (39):
dme-bantam, dme-mir-1007, dme-mir-190, dme-mir-2489, dme-mir-2493, dme-mir-2535b, dme-mir-277, dme-mir-279, dme-mir-282, dme-mir-2a-1, dme-mir-2a-2, dme-mir-2b-1, dme-mir-2b-2, dme-mir-306, dme-mir-317, dme-mir-33, dme-mir-34, dme-mir-4943, dme-mir-4951, dme-mir-4955, dme-mir-4958, dme-mir-4962, dme-mir-4967, dme-mir-4968, dme-mir-4972,
dme-mir-4978, dme-mir-4980, dme-mir-4984, dme-mir-4985, dme-mir-79, dme-mir-9371, dme-mir-9374, dme-mir-9384, dme-mir-9388, dme-mir-965, dme-mir-967, dme-mir-996, dme-mir-9b, dme-mir-9c
